GO term: quinol-cytochrome-c reductase activity
Species: Candida tropicalis MYA-3404
Database: Gene Ontology annotations
Description: Enables the transfer of a solute or solutes from one side of a membrane to the other according to the reaction: a quinol + 2 Fe(III)-cytochrome c = a quinone + 2 Fe(II)-cytochrome c + 2 H+(out).
Identifier: GO:0008121
Parent terms: is a electron transfer activity; is a proton transmembrane transporter activity; is a oxidoreduction-driven active transmembrane transporter activity; is a oxidoreductase activity, acting on diphenols and related substances as donors; is a active monoatomic ion transmembrane transporter activity
Aspect: molecular function
Evidence codes: IEA electronic annotation

Genes annotated directly: enables, IEA (4):
QCR9, QCR8, QCR7, RIP1
